GO term: ATP-dependent protein folding chaperone
Species: Xenopus tropicalis
Database: Gene Ontology annotations
Description: Binding to a protein or a protein-containing complex to assist the protein folding process, driven by ATP hydrolysis.
Identifier: GO:0140662
Parent terms: is a protein folding chaperone; is a ATP-dependent activity
Aspect: molecular function
Evidence codes: IEA electronic annotation

Genes annotated directly: enables, IEA (15):
- cct7 (chaperonin containing TCP1 subunit 7)
- hspd1 (heat shock protein family D (Hsp60) member 1)
- hsp90b1 (heat shock protein 90kDa beta family member 1)
- cct6a (chaperonin containing TCP1 subunit 6A)
- hsp90ab1 (heat shock protein 90kDa alpha family class B member 1)
- hsp90aa1.2 (heat shock protein 90kDa alpha (cytosolic), class A member 1, gene 2)
- tcp1 (t-complex 1)
- trap1 (TNF receptor-associated protein 1)
- cct4 (chaperonin containing TCP1 subunit 4)
- cct5 (chaperonin containing TCP1 subunit 5)
- cct8 (chaperonin containing TCP1 subunit 8)
- hsp90aa1 (heat shock protein 90kDa alpha family class A member 1)
- cct3 (chaperonin containing TCP1 subunit 3)
- clpx (caseinolytic mitochondrial matrix peptidase chaperone subunit X)
- cct2 (chaperonin containing TCP1 subunit 2)
